Organism: Saccharomyces cerevisiae S288C
Source: Gene Ontology annotations
Aspect: molecular function
Evidence codes: EXP inferred from experiment; IEA electronic annotation; IMP mutant phenotype; RCA reviewed computational analysis

Genes annotated directly (1):
- UGA1: enables, EXP PMID:17355287; IMP PMID:3888627; IEA; RCA (part of GABA shunt; occurs in cytosol; has input 2-oxoglutarate(2-); has input gamma-aminobutyric acid zwitterion; has output L-glutamate(1-))

GO term: 4-aminobutyrate:2-oxoglutarate transaminase activity
Catalysis of the reaction: 2-oxoglutarate + 4-aminobutanoate = L-glutamate + succinate semialdehyde.
Identifier: GO:0034386
Parent terms: is a transaminase activity
